abnormal eating behavior
Homo sapiens, Harmonizome dataset GWASdb SNP-Phenotype Associations

Abnormal eating habit with excessive or insufficient consumption of food or any other abnormal pattern of food consumption. (Human Phenotype Ontology, HP_0100738)

Link: http://jjwanglab.org/gwasdb/gwasdb2/gwasdb2/go_trait/HP:0100738
Set type: phenotype
Association: gene-phenotype associations by manual GWAS curation
Measurement: genetic association by data aggregation from genome-wide association and other genetic association studies

Genes (58):
RASGRF2 ATP8A2 FLNB CCDST RUFY1 ROBO2 MACROD2 SH2D3C EMP2 CSMD1 SHC4 SEMA6D PON1 BDNF BDNF-AS TBC1D31 SKIL CHN2 ERBIN CPNE8 CCSAP AKAP7 ABCG1 ANO1 GPR156
SEMA3E C1orf159 LZTS2 CUX2 SAPCD1 WNT7A CCDC124 APOB PCDHB13 PCGF3 NKAIN3 CHODL PERP DAB1 CATSPER3 LOC284395 MAGI3 COL23A1 CCDC69 MSRA KIF1B ZC3HAV1 WWP2 DOCK2 GIGYF1
CCDC33 EXD2 E2F2 GABPA VILL SGSM3 ZSCAN29 CCDC85C
